Organism: Rattus norvegicus
Source: Rat Genome Database disease ontology annotations
Evidence codes: ISO sequence orthology

Genes annotated directly (1):
- Crebbp (CREB binding lysine acetyltransferase): ISO from ClinVar PMID:25741868

Further genes annotated to more specific terms (1):
Ep300

Disease: Menke-Hennekam Syndrome
Identifier: DOID:9008706
Parent terms: is a intellectual disability; is a syndrome; is a Multiple Abnormalities; is a Craniofacial Abnormalities
Child terms with annotated genes: Menke-Hennekam Syndrome 2 (1); Menke-Hennekam Syndrome 1 (1)
